Disease: immune dysregulation, autoimmunity, and autoinflammation
Species: Homo sapiens
Database: GenCC gene-disease validity submissions
Identifier: MONDO:0957790

Genes (2):
- PLCG1 (phospholipase C gamma 1): limited (autosomal dominant, Ambry Genetics); moderate (autosomal dominant, ClinGen) PMID:1281218 PMID:15372077; moderate (autosomal dominant, PanelApp Australia) PMID:37422272
- IRAK2 (interleukin 1 receptor associated kinase 2): limited (autosomal dominant, PanelApp Australia) PMID:39299377; limited (autosomal recessive, PanelApp Australia) PMID:39299377
